# ferroxidase

Organism: Homo sapiens
Source: Harmonizome dataset GeneRIF Biological Term Annotations
Set type: biological term
Association: gene-biological term associations from literature-supported statements describing functions of genes
Measurement: association by literature curation

Genes (10):
- APP (amyloid beta precursor protein)
- CP (ceruloplasmin)
- FTH1 (ferritin heavy chain 1)
- FTMT (ferritin mitochondrial)
- FXN (frataxin)
- HAMP (hepcidin antimicrobial peptide)
- HEPH (hephaestin)
- HP (haptoglobin)
- SLC40A1 (solute carrier family 40 member 1)
- SOD1 (superoxide dismutase 1)
